microRNA set: transmembrane transport (GO:0055085)
Species: Mus musculus
Database: miEAA, GO Annotations indirect mature

microRNAs (69):
- mmu-let-7b-5p
- mmu-miR-1187
- mmu-miR-1198-5p
- mmu-miR-124-3p
- mmu-miR-136-5p
- mmu-miR-142a-5p
- mmu-miR-146a-5p
- mmu-miR-146b-5p
- mmu-miR-149-5p
- mmu-miR-153-3p
- mmu-miR-15a-5p
- mmu-miR-17-5p
- mmu-miR-181a-5p
- mmu-miR-1894-3p
- mmu-miR-1905
- mmu-miR-190a-5p
- mmu-miR-194-5p
- mmu-miR-1954
- mmu-miR-1971
- mmu-miR-1981-5p
- mmu-miR-19b-3p
- mmu-miR-1a-3p
- mmu-miR-206-3p
- mmu-miR-222-3p
- mmu-miR-24-3p
- mmu-miR-26a-5p
- mmu-miR-290a-5p
- mmu-miR-292a-5p
- mmu-miR-297a-5p
- mmu-miR-297b-5p
- mmu-miR-297c-5p
- mmu-miR-298-5p
- mmu-miR-301b-3p
- mmu-miR-3082-5p
- mmu-miR-30a-5p
- mmu-miR-324-3p
- mmu-miR-325-3p
- mmu-miR-33-5p
- mmu-miR-339-5p
- mmu-miR-340-5p
- mmu-miR-343
- mmu-miR-3473c
- mmu-miR-3475-3p
- mmu-miR-363-5p
- mmu-miR-425-5p
- mmu-miR-466a-5p
- mmu-miR-466d-5p
- mmu-miR-466e-5p
- mmu-miR-466i-5p
- mmu-miR-466k
- mmu-miR-466l-5p
- mmu-miR-466m-3p
- mmu-miR-466o-3p
- mmu-miR-466p-5p
- mmu-miR-509-5p
- mmu-miR-511-3p
- mmu-miR-5114
- mmu-miR-5133
- mmu-miR-541-5p
- mmu-miR-675-3p
- mmu-miR-706
- mmu-miR-709
- mmu-miR-758-3p
- mmu-miR-764-5p
- mmu-miR-7b-5p
- mmu-miR-802-5p
- mmu-miR-876-5p
- mmu-miR-883a-3p
- mmu-miR-883b-3p
